Gene set: PIP(18:1(11Z)/18:0)
Species: Homo sapiens
Database: Harmonizome dataset HMDB Metabolites of Enzymes
Link: http://www.hmdb.ca/metabolites/HMDB09960
Set type: metabolite
Association: protein-metabolite associations by manual literature curation
Measurement: association by literature curation

Genes (80):
PLCXD3, CAVIN2, PIGN, PTDSS1, PIGX, ATP8A2, PLCH2, TPTE2, PIK3CA, PLEKHA8, PIK3CD, PLCXD2, PITPNM3, ATP8A1, ATP8B1, PLCB2, PIGA, PLCG1, PTEN, PLSCR1, PIGU, PIGY, PLTP, PIGM, PIGW,
INPP5D, PLCB3, PLSCR5, ATP8B3, PLSCR4, PIGQ, ATP8B2, PITPNC1, PIGZ, PLA1A, PITPNM2, PLCG2, PIGH, PIGO, PIGS, PLCB1, ASAP1, PITPNB, PIGC, PIGV, PLCB4, PIGG, PIGF, PIK3CG, PLCXD1,
PIP4P1, ATP11A, PLCD3, PITPNA, PREX1, PLSCR3, ATP10B, ATP9A, PISD, PLCD1, PTDSS2, PIGB, PLCH1, ATP10A, PLSCR2, ATP11C, ATP10D, PIGL, PLCE1, ATP11B, ATP8B4, PIK3C3, INPPL1, PIGT, PITPNM1,
ACAP1, PIP4P2, PIK3CB, PLCZ1, PLCD4
